# sensory perception of smell

Organism: Gallus gallus
Source: Gene Ontology annotations
Aspect: biological process
Evidence codes: IBA biological aspect of ancestor; IEA electronic annotation

The series of events required for an organism to receive an olfactory stimulus, convert it to a molecular signal, and recognize and characterize the signal. Olfaction involves the detection of chemical composition of an organism's ambient medium by chemoreceptors. This is a neurological process.

Genes annotated directly (1):
- SLC24A4 (solute carrier family 24 member 4): involved in, IBA; IEA

Genes annotated directly: involved in, IEA (4):
- RIC8B (RIC8 guanine nucleotide exchange factor B)
- ANO9 (anoctamin 9)
- UBR3 (ubiquitin protein ligase E3 component n-recognin 3 (putative))
- GUCY2D (guanylate cyclase 2D, retinal)

Genes annotated directly: involved in, IBA (200):
A0A1L1RLD5, A0A8V0WZT1, A0A8V0X0G8, A0A8V0X0K4, A0A8V0X0L0, A0A8V0X0S9, A0A8V0X203, A0A8V0X226, A0A8V0X261, A0A8V0X282, A0A8V0X2A0, A0A8V0X2C2, A0A8V0X2F5, A0A8V0X2H5, A0A8V0X2M6, A0A8V0X2Q0, A0A8V0X2T0, A0A8V0X303, A0A8V0X312, A0A8V0X3A8, A0A8V0X3C6, A0A8V0X3E5, A0A8V0X3H0, A0A8V0X3I9, A0A8V0X3J1,
A0A8V0X3U3, A0A8V0X403, A0A8V0X4V3, A0A8V0X4W0, A0A8V0X4Y6, A0A8V0X4Z3, A0A8V0X4Z5, A0A8V0X516, A0A8V0X554, A0A8V0X582, A0A8V0X595, A0A8V0X5E3, A0A8V0X5J0, A0A8V0X5P0, A0A8V0X5R0, A0A8V0X5S2, A0A8V0X5S6, A0A8V0X5V2, A0A8V0X5W8, A0A8V0X659, A0A8V0X661, A0A8V0X6A6, A0A8V0X6M6, A0A8V0X6V2, A0A8V0X6W6,
A0A8V0X726, A0A8V0X770, A0A8V0X7A2, A0A8V0X7R5, A0A8V0X7W4, A0A8V0X809, A0A8V0X847, A0A8V0X869, A0A8V0X875, A0A8V0X887, A0A8V0X8D1, A0A8V0X8F7, A0A8V0X8I1, A0A8V0X8J4, A0A8V0X8L7, A0A8V0X8S2, A0A8V0X949, A0A8V0X961, A0A8V0X979, A0A8V0X9B9, A0A8V0X9R0, A0A8V0X9S8, A0A8V0X9Y0, A0A8V0XAA0, A0A8V0XAA7,
A0A8V0XAB7, A0A8V0XAD4, A0A8V0XAE9, A0A8V0XAF5, A0A8V0XAH7, A0A8V0XAK9, A0A8V0XAP7, A0A8V0XAQ8, A0A8V0XAS7, A0A8V0XAT6, A0A8V0XAZ1, A0A8V0XB02, A0A8V0XB13, A0A8V0XB25, A0A8V0XB75, A0A8V0XB84, A0A8V0XBD8, A0A8V0XBE3, A0A8V0XBG0, A0A8V0XBJ7, A0A8V0XBN1, A0A8V0XBN6, A0A8V0XBP1, A0A8V0XBQ6, A0A8V0XBT8,
A0A8V0XC55, A0A8V0XC75, A0A8V0XC86, A0A8V0XC99, A0A8V0XCA4, A0A8V0XCE0, A0A8V0XCG6, A0A8V0XCH8, A0A8V0XCI2, A0A8V0XCM9, A0A8V0XCQ7, A0A8V0XCS6, A0A8V0XCU4, A0A8V0XCX6, A0A8V0XCZ3, A0A8V0XD31, A0A8V0XDG1, A0A8V0XDH8, A0A8V0XDJ3, A0A8V0XDM0, A0A8V0XDP5, A0A8V0XDY8, A0A8V0XEE3, A0A8V0XEE9, A0A8V0XEG9,
A0A8V0XEL1, A0A8V0XEU6, A0A8V0XF47, A0A8V0XFA8, A0A8V0ZIJ3, A0A8V1AG29, COR1, COR2, COR8, COR9, LOC100857541, LOC100858353, LOC100858457, LOC101751605, LOC107049210, LOC107053361, LOC107056251, LOC107056257, LOC112530804, LOC112530829, LOC112530840, LOC112530854, LOC112530880, LOC112530888, LOC121106487,
LOC121106936, LOC121107780, LOC121107931, LOC121107933, LOC121107948, LOC121107965, LOC121107978, LOC121107979, LOC121107983, LOC121107989, LOC121107996, LOC121107999, LOC121108000, LOC121108003, LOC121108014, LOC121108017, LOC121108021, LOC121108026, LOC121108041, LOC121108045, LOC121108048, LOC121108709, LOC121112323, LOC121112367, LOC121112377,
LOC121112379, LOC121112380, LOC121112382, LOC121112390, LOC121112396, LOC121112398, LOC121112401, LOC121112410, LOC121112730, LOC121112761, LOC121112765, LOC121112771, LOC124416961, LOC428816, LOC429721, LOC429798, OLFR3A, OLFR6, OR1052, OR14J1L67, OR5AP2, OR5AS1, OR5I1, OR8U1, OR9Q1

Further genes annotated to more specific terms (31):
- LOC768958 (olfactory receptor 6B1-like)
- A0A8V0XAB8
- LOC121107666 (olfactory receptor 4M1-like)
- LOC427948 (putative olfactory receptor 10AC1-like)
- OR4S2 (olfactory receptor family 4 subfamily S member 2)
- OR10A7 (olfactory receptor family 10 subfamily A member 7)
- LOC121112397 (olfactory receptor 14J1-like)
- LOC428119 (olfactory receptor 52I1-like)
- A0A8V0X9I8
- OR52R1 (olfactory receptor, family 52, subfamily R, member 1)
- LOC101750836 (olfactory receptor 1020-like)
- LOC112533554 (olfactory receptor 6M1-like)
- OR52L1 (olfactory receptor, family 52, subfamily L, member 1)
- A0A8V0XJH9
- LOC417291 (olfactory receptor 10A7-like)
- A0A8V0X6V7
- GPR148 (G protein-coupled receptor 148)
- A0A8V0XG61
- A0A8V0X3J4
- LOC101748538 (olfactory receptor 6B1-like)
- A0A8V0XFX9
- OR51M1 (olfactory receptor, family 51, subfamily M, member 1)
- OR52B2 (olfactory receptor family 52 subfamily B member 2)
- OR52B2L (olfactory receptor 52B2-like)
- A0A8V0XIY4
- A0A8V0X9M2
- LOC107049066 (olfactory receptor 51G2-like)
- LOC419080 (olfactory receptor 51G2-like)
- LOC107049037 (olfactory receptor 12D2-like)
- LOC112533538 (olfactory receptor 6M1-like)
- LOC769317 (olfactory receptor 52R1-like)

Identifier: GO:0007608
Synonyms: olfaction; scent perception; sense of smell; smell perception
Parent terms: is a sensory perception of chemical stimulus
Child terms with annotated genes: detection of chemical stimulus involved in sensory perception of smell (233)
